T Cell Receptor Signaling Pathway WP1345
Danio rerio, FishEnrichr library WikiPathways 2018

Set type: genes taking part in a curated pathway

Genes (83):
abi1b abl1 acp1 arhgdig arhgef6 braf card11 cbl cblb cd2ap cd8a cdc42l cebpb cisha creb1a crk crkl ctnnb1 dbnlb def6a dlg1a dtx4a dusp3a fosab fyb1b
fynb gab2 git2a grap2a grapa grb2b homer3b itk itpr1b jak3 jun lat lck lcp2a LOC571865 lyn map2k1 map2k2b mapk1 mapk3 mapk7 nucleolin oxsr1a pak1 pik3r1
pik3r2 plcg1 prkcq pstpip1a ptk2ab ptk2bb ptpn11a ptpn22 ptpn3 ptpn6 ptprja pxna rac2 rap1aa rapgef1a rasa1a ripk2 sh2d3ca skap1 skap2 sla1a sla2b sos2 src stat1a
syk tuba8l2 tubb5 vaspa vav3b wasb wipf1b zap70
